Organism: Pseudomonas aeruginosa PAO1
Source: Gene Ontology annotations
Aspect: molecular function
Evidence codes: IBA biological aspect of ancestor; IDA direct assay; IEA electronic annotation

Genes annotated directly (3):
- kdpE (two-component response regulator KdpE): enables, IEA
- creB (DNA-binding response regulator CreB): enables, IEA
- fleQ (transcriptional regulator FleQ): enables, IDA PMID:18485075; IBA

Genes annotated directly: enables, IBA (51):
- PA0797 (transcriptional regulator)
- PA2005 (transcriptional regulator)
- PA4906 (transcriptional regulator)
- PA1520 (transcriptional regulator)
- PA1269 (transcriptional regulator)
- PA0564 (transcriptional regulator)
- PA0487 (molybdenum transport regulator)
- PA3269 (transcriptional regulator)
- PA4021 (transcriptional regulator)
- PA2511 (transcriptional regulator)
- PA4769 (transcriptional regulator)
- PA1335 (two-component response regulator)
- phhR (transcriptional regulator PhhR)
- PA0120 (transcriptional regulator)
- acoR (transcriptional regulator AcoR)
- PA3898 (transcriptional regulator)
- glmR (GlmR transcriptional regulator)
- xylS (transcriptional regulator XylS)
- PA3932 (transcriptional regulator)
- PA1196 (transcriptional regulator)
- PA1663 (transcriptional regulator)
- glcC (DNA-binding transcriptional regulator GlcC)
- PA5342 (transcriptional regulator)
- PA1945 (transcriptional regulator)
- PA3220 (transcriptional regulator)
- PA1526 (transcriptional regulator)
- fleR (two-component response regulator)
- PA2449 (transcriptional regulator)
- PA5525 (transcriptional regulator)
- PA0121 (hypothetical protein)
- rtcR (transcriptional regulator RtcR)
- pruR (proline utilization regulator)
- PA5166 (two-component response regulator)
- PA4094 (transcriptional regulator)
- cbrB (two-component response regulator CbrB)
- PA2696 (transcriptional regulator)
- PA2489 (transcriptional regulator)
- PA2359 (transcriptional regulator)
- chpD (transcriptional regulator)
- PA4185 (transcriptional regulator)
- PA1619 (transcriptional regulator)
- ntrC (two-component response regulator NtrC)
- PA1490 (transcriptional regulator)
- algB (two-component response regulator AlgB)
- pilR (two-component response regulator PilR)
- mifR (DNA-binding response regulator MifR)
- PA1627 (transcriptional regulator)
- PA2917 (transcriptional regulator)
- glpR (glycerol-3-phosphate regulon repressor)
- PA2665 (anaerobic nitric oxide reductase transcriptional regulator)
- PA2354 (transcriptional regulator)

GO term: cis-regulatory region sequence-specific DNA binding
Binding to a specific upstream regulatory DNA sequence (transcription factor recognition sequence or binding site, located in cis relative to the transcription start site (i.e., on the same strand of DNA) of a gene transcribed by some RNA polymerase. Cis-regulatory sites are often referred to as a sequence motifs, enhancers, or silencers.
Identifier: GO:0000987
Parent terms: is a transcription cis-regulatory region binding
